Organism: Homo sapiens
Source: Harmonizome dataset Pathway Commons Protein-Protein Interactions
Set type: interacting protein
Association: protein-protein associations from low-throughput or high-throughput protein-protein interaction data
Measurement: association by data aggregation

Genes (71):
- ALDH3A2 (aldehyde dehydrogenase 3 family member A2)
- ARL1 (ARF like GTPase 1)
- ARMC10 (armadillo repeat containing 10)
- ATP12A (ATPase H+/K+ transporting non-gastric alpha2 subunit)
- ATP5MF (ATP synthase membrane subunit f)
- CDK5RAP3 (CDK5 regulatory subunit associated protein 3)
- CLEC4M (C-type lectin domain family 4 member M)
- CPSF6 (cleavage and polyadenylation specific factor 6)
- DNAJB12 (DnaJ heat shock protein family (Hsp40) member B12)
- EEF1A1 (eukaryotic translation elongation factor 1 alpha 1)
- ELAVL1 (ELAV like RNA binding protein 1)
- FAAH (fatty acid amide hydrolase)
- FAHD1 (FAH domain containing oxaloacetate decarboxylase 1)
- FAM234A (family with sequence similarity 234 member A)
- FECH (ferrochelatase)
- FLOT2 (flotillin 2)
- FOLH1 (folate hydrolase 1)
- H2AC13 (H2A clustered histone 13)
- HNF1A (HNF1 homeobox A)
- HNF4A (hepatocyte nuclear factor 4 alpha)
- HSPA1B (heat shock protein family A (Hsp70) member 1B)
- HSPA8 (heat shock protein family A (Hsp70) member 8)
- HSPB1 (heat shock protein family B (small) member 1)
- IMPDH2 (inosine monophosphate dehydrogenase 2)
- INPP5D (inositol polyphosphate-5-phosphatase D)
- IRAG1 (inositol 1,4,5-triphosphate receptor associated 1)
- IRAK2 (interleukin 1 receptor associated kinase 2)
- KBTBD3 (kelch repeat and BTB domain containing 3)
- KRT10 (keratin 10)
- LAMTOR1 (late endosomal/lysosomal adaptor, MAPK and MTOR activator 1)
- LMNA (lamin A/C)
- LONP1 (lon peptidase 1, mitochondrial)
- MME (membrane metalloendopeptidase)
- MRPL44 (mitochondrial ribosomal protein L44)
- MRPS25 (mitochondrial ribosomal protein S25)
- MTDH (metadherin)
- MTHFD1 (methylenetetrahydrofolate dehydrogenase, cyclohydrolase and formyltetrahydrofolate synthetase 1)
- MYH9 (myosin heavy chain 9)
- NDUFA10 (NADH:ubiquinone oxidoreductase subunit A10)
- NDUFA9 (NADH:ubiquinone oxidoreductase subunit A9)
- NDUFB4 (NADH:ubiquinone oxidoreductase subunit B4)
- NHERF1 (NHERF family PDZ scaffold protein 1)
- NNT (nicotinamide nucleotide transhydrogenase)
- NOLC1 (nucleolar and coiled-body phosphoprotein 1)
- NUCKS1 (nuclear casein kinase and cyclin dependent kinase substrate 1)
- ONECUT1 (one cut homeobox 1)
- OPA1 (OPA1 mitochondrial dynamin like GTPase)
- PCNA (proliferating cell nuclear antigen)
- PDIA5 (protein disulfide isomerase family A member 5)
- POTEH (POTE ankyrin domain family member H)
- RAP2B (RAP2B, member of RAS oncogene family)
- RBM39 (RNA binding motif protein 39)
- RPL30 (ribosomal protein L30)
- RPS10 (ribosomal protein S10)
- RPS23 (ribosomal protein S23)
- RUVBL1 (RuvB like AAA ATPase 1)
- RUVBL2 (RuvB like AAA ATPase 2)
- SACK1F (scaffolding CK1 anchoring protein F)
- SDF4 (stromal cell derived factor 4)
- SLC16A1 (solute carrier family 16 member 1)
- SRSF11 (serine and arginine rich splicing factor 11)
- SSR4 (signal sequence receptor subunit 4)
- TM9SF1 (transmembrane 9 superfamily member 1)
- TNPO1 (transportin 1)
- TUBB8 (tubulin beta 8 class VIII)
- UBAC2 (UBA domain containing 2)
- UBC (ubiquitin C)
- UTRN (utrophin)
- VDAC2 (voltage dependent anion channel 2)
- XRCC5 (X-ray repair cross complementing 5)
- ZMPSTE24 (zinc metallopeptidase STE24)

Gene list: METTL7A
methyltransferase like 7A.  (NCBI Entrez Gene Database, 25840)
Link: http://www.ncbi.nlm.nih.gov/gene/25840
